# RELA (RELA proto-oncogene, NF-kB subunit) (part 14 of 15)

Organism: Homo sapiens
Source: GTRD 20.06
Method: at least one ChIP-seq meta-cluster of the factor in the promoter, -1000 to +100 bp from the transcription start site

Bound genes, continued:
RPS12P18, RPS12P2, RPS12P24, RPS12P28, RPS12P29, RPS12P31, RPS12P5, RPS12P6, RPS12P7, RPS12P9, RPS13, RPS13P1, RPS13P3, RPS13P4, RPS13P6, RPS13P7, RPS13P8, RPS14, RPS14P10, RPS14P7, RPS15, RPS15A, RPS15AP1, RPS15AP12, RPS15AP13,
RPS15AP14, RPS15AP15, RPS15AP17, RPS15AP18, RPS15AP20, RPS15AP21, RPS15AP22, RPS15AP23, RPS15AP27, RPS15AP29, RPS15AP30, RPS15AP31, RPS15AP5, RPS15AP7, RPS15P1, RPS15P2, RPS15P4, RPS15P6, RPS15P7, RPS15P8, RPS15P9, RPS16, RPS16P1, RPS16P2, RPS16P3,
RPS16P4, RPS16P6, RPS17, RPS17P10, RPS17P13, RPS17P15, RPS17P2, RPS17P5, RPS17P6, RPS17P7, RPS18, RPS18P10, RPS18P12, RPS18P13, RPS18P14, RPS18P3, RPS18P4, RPS18P5, RPS18P7, RPS19, RPS19BP1, RPS19P1, RPS19P7, RPS2, RPS20,
RPS20P20, RPS20P23, RPS20P25, RPS20P28, RPS20P29, RPS20P9, RPS21, RPS21-DT, RPS21P1, RPS21P5, RPS23, RPS23P3, RPS23P5, RPS23P9, RPS24, RPS24P12, RPS24P4, RPS24P5, RPS25, RPS25P10, RPS25P7, RPS26, RPS26P12, RPS26P22, RPS26P45,
RPS26P48, RPS26P59, RPS26P9, RPS27, RPS27A, RPS27AP11, RPS27AP12, RPS27AP16, RPS27AP4, RPS27AP5, RPS27AP6, RPS27AP9, RPS27L, RPS27P1, RPS27P16, RPS27P30, RPS28, RPS28P2, RPS28P5, RPS28P8, RPS29, RPS29P10, RPS29P14, RPS29P19, RPS29P20,
RPS29P24, RPS29P27, RPS29P32, RPS2P1, RPS2P10, RPS2P11, RPS2P15, RPS2P16, RPS2P19, RPS2P20, RPS2P23, RPS2P24, RPS2P29, RPS2P3, RPS2P30, RPS2P31, RPS2P33, RPS2P34, RPS2P37, RPS2P39, RPS2P4, RPS2P40, RPS2P45, RPS2P46, RPS2P48,
RPS2P49, RPS2P50, RPS2P53, RPS2P6, RPS3, RPS3A, RPS3AP10, RPS3AP18, RPS3AP32, RPS3AP44, RPS3AP46, RPS3AP47, RPS3AP54, RPS3AP6, RPS3P5, RPS4X, RPS4XP1, RPS4XP11, RPS4XP14, RPS4XP16, RPS4XP20, RPS4XP3, RPS4Y1, RPS4Y1P1, RPS5,
RPS5P2, RPS5P3, RPS5P5, RPS5P6, RPS5P8, RPS6, RPS6KA1, RPS6KA2, RPS6KA2-IT1, RPS6KA3, RPS6KA4, RPS6KA5, RPS6KA6, RPS6KB1, RPS6KB2, RPS6KC1, RPS6KL1, RPS6P1, RPS6P10, RPS6P11, RPS6P17, RPS6P21, RPS6P22, RPS6P23, RPS6P3,
RPS6P8, RPS7, RPS7P3, RPS7P4, RPS7P8, RPS8, RPS8P7, RPS8P8, RPS9, RPSA, RPSAP1, RPSAP16, RPSAP17, RPSAP22, RPSAP27, RPSAP31, RPSAP33, RPSAP38, RPSAP43, RPSAP46, RPSAP52, RPSAP54, RPSAP6, RPSAP65, RPSAP7,
RPSAP70, RPSAP71, RPSAP72, RPSAP73, RPSAP74, RPTN, RPTOR, RPUSD1, RPUSD2, RPUSD3, RPUSD4, RRAD, RRAGA, RRAGB, RRAGC, RRAGC-DT, RRAGD, RRAS, RRAS2, RRBP1, RREB1, RRM1, RRM2, RRM2B, RRN3,
RRN3P1, RRP1, RRP12, RRP15, RRP1B, RRP36, RRP7A, RRP7BP, RRP8, RRP9, RRS1, RRS1-DT, RS1, RSAD1, RSAD2, RSBN1, RSBN1L, RSF1, RSKR, RSL1D1, RSL24D1, RSPH1, RSPH1-DT, RSPH14, RSPH3,
RSPH4A, RSPH6A, RSPH9, RSPO1, RSPO2, RSPO3, RSPO4, RSPRY1, RSRC1, RSRC2, RSRP1, RSU1, RTBDN, RTBDN-AS1, RTCA, RTCB, RTEL1, RTEL1-TNFRSF6B, RTEL1P1, RTF1, RTF2, RTKN, RTKN2, RTL10, RTL3,
RTL5, RTL6, RTL8A, RTL8B, RTL8C, RTL9, RTN1, RTN2, RTN3, RTN4, RTN4IP1, RTN4R, RTN4RL1, RTN4RL1-AS1, RTN4RL2, RTP1, RTP2, RTP3, RTP4, RTRAF, RTTN, RUBCN, RUBCNL, RUFY1, RUFY2,
RUFY3, RUFY4, RUMY1, RUMY2, RUNDC1, RUNDC3A, RUNDC3B, RUNX1T1, RUNX2, RUNX3, RUSC1, RUSC1-AS1, RUSC2, RUSF1, RUSF1-DT, RUVBL1, RUVBL1-AS1, RUVBL2, RUVBL2P1, RWDD1, RWDD2A, RWDD2B, RWDD3, RWDD3-DT, RWDD4,
RXFP1, RXFP3, RXFP4, RXRA, RXRB, RXYLT1, RXYLT1-AS1, RYK, RYR1, RYR2, RYR3, RYR3-DT, S100A1, S100A10, S100A11, S100A12, S100A13, S100A14, S100A15A, S100A16, S100A2, S100A3, S100A4, S100A5, S100A6,
S100A7, S100A7A, S100A8, S100A9, S100B, S100P, S100PBP, S100Z, S1PR1, S1PR2, S1PR3, S1PR4, S1PR5, SAA1, SAA2, SAA2-SAA4, SAAL1, SAC3D1, SACK1A, SACK1A-AS1, SACK1B, SACK1D, SACK1E, SACK1F, SACK1G,
SACK1H, SACM1L, SACS, SACS-AS1, SAE1, SAFB, SAFB2, SAG, SAGE1, SAILR, SALL1, SALL2, SALL3, SALL4, SALL4P1, SALRNA2, SAMD10, SAMD11, SAMD12, SAMD13, SAMD14, SAMD15, SAMD3, SAMD4A, SAMD4B,
SAMD5, SAMD7, SAMD8, SAMD9, SAMHD1, SAMM50, SAMM50P1, SAMSN1, SAMSN1-AS1, SAMTOR, SANBR, SAP130, SAP18, SAP18P3, SAP25, SAP30, SAP30-DT, SAP30BP, SAP30BP-AS1, SAP30L, SAP30L-AS1, SAPCD1, SAPCD2, SAPCD2P2, SAR1A,
SAR1B, SARAF, SARDH, SARM1, SARNP, SARS1, SARS2, SART1, SART3, SASH1, SASH3, SASS6, SAT1, SAT1-DT, SAT2, SATB1, SATB2, SATB2-AS1, SAV1, SAXO1, SAXO2, SAXO3, SAXO4, SAXO5, SAXO6,
SAYSD1, SBDS, SBDSP1, SBF1, SBF1P2, SBF2, SBF2-AS1, SBK1, SBK2, SBNO1, SBNO1-AS1, SBNO2, SBSN, SBSPON, SC5D, SCAANT1, SCAF1, SCAF11, SCAF4, SCAF8, SCAI, SCAMP1, SCAMP1-AS1, SCAMP2, SCAMP3,
SCAMP4, SCAMP5, SCAND1, SCAND3, SCAND3-AS1, SCAP, SCAPER, SCARA3, SCARA5, SCARB1, SCARB2, SCARF1, SCARF2, SCARNA10, SCARNA11, SCARNA12, SCARNA13, SCARNA16, SCARNA17, SCARNA18B, SCARNA2, SCARNA20, SCARNA21B, SCARNA23, SCARNA4,
SCART1, SCAT1, SCAT2, SCAT8, SCCPDH, SCD, SCD5, SCEL, SCFD1, SCFD2, SCG2, SCG3, SCG5, SCG5-AS1, SCGB1A1, SCGB1C2, SCGB1D2, SCGB1D5P, SCGB2B2, SCGB3A1, SCGN, SCHIP1, SCHLAP1, SCIMP, SCIN,
SCIRT, SCLT1, SCLY, SCMH1, SCMH1-DT, SCML1, SCML2, SCML4, SCN11A, SCN1A, SCN1B, SCN2A, SCN3A, SCN3B, SCN4A, SCN4B, SCN5A, SCN7A, SCN8A, SCN9A, SCNN1A, SCNN1B, SCNN1D, SCNN1G, SCO1,
SCO2, SCOC, SCP2, SCP2D1, SCPEP1, SCRIB, SCRN1, SCRN2, SCRN3, SCRT1, SCRT2, SCT, SCTR, SCTR-AS1, SCUBE1, SCUBE1-AS1, SCUBE2, SCUBE3, SCX, SCYL1, SCYL2, SCYL2P1, SCYL3, SDAD1, SDAD1-AS1,
SDAD1P1, SDAD1P4, SDC1, SDC2, SDC3, SDC4, SDCBP, SDCBP2, SDCBP2-AS1, SDCBP2P1, SDCCAG8, SDE2, SDF2, SDF2L1, SDF4, SDHA, SDHAF1, SDHAF2, SDHAF3, SDHAF4, SDHAP1, SDHAP2, SDHAP3, SDHAP4, SDHB,
SDHC, SDHD, SDK1, SDK2, SDR16C5, SDR16C6P, SDR39U1, SDR42E1, SDR42E2, SDR9C7, SDS, SDSL, SEBOX, SEC11A, SEC11C, SEC13, SEC14L1, SEC14L1P1, SEC14L2, SEC14L3, SEC14L4, SEC14L5, SEC14L6, SEC16A, SEC1P,
SEC22A, SEC22B, SEC22C, SEC23A, SEC23A-AS1, SEC23B, SEC23IP, SEC24A, SEC24B, SEC24B-AS1, SEC24C, SEC24D, SEC31A, SEC31B, SEC61A1, SEC61A2, SEC61B, SEC61G, SEC61G-DT, SEC62, SEC63, SEC63P2, SECISBP2, SECISBP2L, SECTM1,
SEH1L, SEL1L, SEL1L2, SEL1L3, SELE, SELENBP1, SELENOF, SELENOH, SELENOI, SELENOK, SELENOM, SELENON, SELENOO, SELENOOLP, SELENOP, SELENOS, SELENOT, SELENOV, SELENOW, SELL, SELP, SELPLG, SEM1, SEMA3A, SEMA3B,
SEMA3C, SEMA3D, SEMA3E, SEMA3F, SEMA3F-AS1, SEMA3G, SEMA4A, SEMA4B, SEMA4C, SEMA4D, SEMA4F, SEMA4G, SEMA5A, SEMA5A-AS1, SEMA5B, SEMA6A, SEMA6A-AS1, SEMA6A-AS2, SEMA6B, SEMA6C, SEMA6D, SEMA7A, SEMG2, SENCR, SENP1,
SENP2, SENP3, SENP5, SENP6, SENP7, SENP8, SEPHS1, SEPHS1P6, SEPSECS, SEPTIN1, SEPTIN10, SEPTIN11, SEPTIN12, SEPTIN2, SEPTIN2P1, SEPTIN3, SEPTIN4, SEPTIN4-AS1, SEPTIN5, SEPTIN6, SEPTIN7, SEPTIN7-DT, SEPTIN7P1, SEPTIN7P11, SEPTIN7P12,
SEPTIN7P13, SEPTIN7P2, SEPTIN7P9, SEPTIN8, SEPTIN9, SEPTIN9-DT, SERAC1, SERBP1, SERF1AP1, SERF2, SERGEF, SERHL, SERHL2, SERINC1, SERINC2, SERINC3, SERINC4, SERINC5, SERP1, SERPINA1, SERPINA10, SERPINA11, SERPINA12, SERPINA13P, SERPINA2,
SERPINA3, SERPINA4, SERPINA5, SERPINA6, SERPINA9, SERPINB1, SERPINB11, SERPINB13, SERPINB2, SERPINB5, SERPINB6, SERPINB7, SERPINB8, SERPINB9, SERPINC1, SERPIND1, SERPINE1, SERPINE2, SERPINE3, SERPINF1, SERPING1, SERPINH1, SERPINI1, SERPINI2, SERTAD1,
SERTAD2, SERTAD3, SERTAD3-AS1, SERTAD4, SERTM1, SESN1, SESN2, SESN3, SESTD1, SET, SETBP1, SETBP1-DT, SETD1A, SETD1B, SETD2, SETD3, SETD4, SETD5, SETD6, SETD9, SETDB1, SETDB2, SETMAR, SETP11, SETSIP,
SETX, SEZ6, SEZ6L, SEZ6L2, SF1, SF3A1, SF3A2, SF3A3, SF3B1, SF3B2, SF3B3, SF3B4, SF3B5, SF3B6, SFI1, SFMBT1, SFMBT2, SFN, SFPQ, SFR1, SFRP1, SFRP2, SFRP4, SFSWAP, SFT2D1,
SFT2D2, SFT2D3, SFTA1P, SFTA2, SFTA3, SFTPB, SFTPC, SFTPD, SFXN1, SFXN2, SFXN3, SFXN4, SFXN5, SGCA, SGCB, SGCD, SGCE, SGCG, SGCZ, SGF29, SGIP1, SGK1, SGK2, SGK3, SGMS1,
SGMS2, SGO1, SGO1P1, SGO2, SGPL1, SGPP1, SGPP2, SGSH, SGSM1, SGSM2, SGSM3, SGTA, SGTB, SH2B1, SH2B2, SH2B3, SH2D1A, SH2D1B, SH2D2A, SH2D3A, SH2D3C, SH2D4A, SH2D4B, SH2D5, SH2D6,
SH2D7, SH3BGR, SH3BGRL, SH3BGRL2, SH3BGRL3, SH3BP1, SH3BP2, SH3BP4, SH3BP5, SH3BP5-AS1, SH3BP5L, SH3D19, SH3GL1, SH3GL2, SH3GL3, SH3GLB1, SH3GLB2, SH3KBP1, SH3PXD2A, SH3PXD2A-AS1, SH3PXD2B, SH3RF1, SH3RF2, SH3RF3, SH3TC1,
SH3TC2, SH3TC2-DT, SH3YL1, SHANK1, SHANK2, SHANK2-AS1, SHANK2-AS3, SHARPIN, SHB, SHBG, SHC1, SHC2, SHC3, SHC4, SHCBP1, SHCBP1L, SHD, SHE, SHF, SHFL, SHH, SHISA2, SHISA3, SHISA4, SHISA5,
SHISA6, SHISA7, SHISA8, SHISA9, SHISAL1, SHISAL2A, SHISAL2B, SHKBP1, SHLD1, SHLD2, SHLD3, SHMT1, SHMT2, SHOC1, SHOC2, SHOX2, SHPK, SHPRH, SHQ1, SHROOM1, SHROOM2, SHROOM3, SHROOM4, SHTN1, SI,
SIAE, SIAH1, SIAH2, SIAH3, SIDT1, SIDT2, SIGIRR, SIGLEC1, SIGLEC10, SIGLEC11, SIGLEC12, SIGLEC14, SIGLEC15, SIGLEC16, SIGLEC17P, SIGLEC5, SIGLEC6, SIGLEC7, SIGLEC8, SIGLEC9, SIGLECL1, SIGMAR1, SIK2, SIK3, SIKE1,
SIL1, SIM1, SIM2, SIMC1, SIN3A, SIN3B, SINHCAF, SIPA1, SIPA1L1, SIPA1L1-AS1, SIPA1L2, SIPA1L3, SIRAL1, SIRAL2, SIRLNT, SIRPA, SIRPB1, SIRPB2, SIRPG, SIRPG-AS1, SIRT1, SIRT2, SIRT3, SIRT4, SIRT5,
SIRT6, SIRT7, SIT1, SIVA1, SIX1, SIX2, SIX3, SIX3-AS1, SIX4, SIX5, SKA1, SKA2, SKA3, SKAP1, SKAP1-AS2, SKAP2, SKI, SKIC2, SKIC3, SKIC8, SKIDA1, SKIL, SKOR1, SKOR1-AS1, SKOR2,
SKP1, SKP1P5, SKP2, SLA, SLA2, SLAIN1, SLAIN2, SLAMF1, SLAMF6, SLAMF7, SLAMF8, SLAMF9, SLBP, SLC10A2, SLC10A3, SLC10A6, SLC10A7, SLC11A1, SLC11A2, SLC12A1, SLC12A2, SLC12A2-DT, SLC12A3, SLC12A4, SLC12A5,
SLC12A5-AS1, SLC12A6, SLC12A7, SLC12A8, SLC12A9, SLC12A9-AS1, SLC13A3, SLC13A4, SLC13A5, SLC14A1, SLC14A2, SLC15A1, SLC15A2, SLC15A3, SLC15A4, SLC16A1, SLC16A10, SLC16A11, SLC16A12, SLC16A12-AS1, SLC16A13, SLC16A14, SLC16A2, SLC16A3, SLC16A4,
SLC16A5, SLC16A6, SLC16A7, SLC16A8, SLC16A9, SLC17A1, SLC17A2, SLC17A3, SLC17A4, SLC17A5, SLC17A6, SLC17A7, SLC17A8, SLC17A9, SLC18A1, SLC18B1, SLC19A1, SLC19A2, SLC19A3, SLC1A1, SLC1A2, SLC1A2-AS1, SLC1A2-AS2, SLC1A3, SLC1A3-AS1,
SLC1A4, SLC1A5, SLC1A6, SLC1A7, SLC20A1, SLC20A2, SLC22A1, SLC22A10, SLC22A11, SLC22A12, SLC22A15, SLC22A17, SLC22A2, SLC22A20P, SLC22A23, SLC22A25, SLC22A3, SLC22A31, SLC22A4, SLC22A5, SLC22A6, SLC22A7, SLC22A8, SLC23A1, SLC23A2,
SLC24A1, SLC24A2, SLC24A4, SLC24A5, SLC25A1, SLC25A10, SLC25A11, SLC25A12, SLC25A13, SLC25A14, SLC25A15, SLC25A16, SLC25A17, SLC25A18, SLC25A19, SLC25A1P5, SLC25A20, SLC25A21, SLC25A21-AS1, SLC25A22, SLC25A23, SLC25A24, SLC25A25, SLC25A26, SLC25A27,
SLC25A28, SLC25A29, SLC25A3, SLC25A30, SLC25A31, SLC25A32, SLC25A33, SLC25A34, SLC25A35, SLC25A36, SLC25A37, SLC25A38, SLC25A39, SLC25A39P2, SLC25A4, SLC25A40, SLC25A42, SLC25A43, SLC25A44, SLC25A45, SLC25A46, SLC25A48, SLC25A48-AS1, SLC25A5, SLC25A5-AS1,
SLC25A51, SLC25A51P4, SLC25A52, SLC25A53, SLC25A5P5, SLC25A6, SLC25A6P3, SLC25A6P6, SLC26A1, SLC26A10P, SLC26A11, SLC26A2, SLC26A4, SLC26A5, SLC26A6, SLC26A7, SLC26A8, SLC26A9, SLC27A1, SLC27A2, SLC27A3, SLC27A4, SLC27A5, SLC27A6, SLC28A1,
SLC28A2, SLC28A2-AS1, SLC28A3, SLC28A3-AS1, SLC29A1, SLC29A2, SLC29A3, SLC29A4, SLC2A1, SLC2A1-DT, SLC2A10, SLC2A11, SLC2A12, SLC2A13, SLC2A14, SLC2A2, SLC2A3, SLC2A4, SLC2A4RG, SLC2A5, SLC2A6, SLC2A8, SLC2A9, SLC2A9-AS1, SLC30A1,
SLC30A10, SLC30A3, SLC30A4, SLC30A5, SLC30A6, SLC30A6-DT, SLC30A6P1, SLC30A7, SLC30A8, SLC30A9, SLC31A1, SLC31A2, SLC33A1, SLC33A2, SLC34A1, SLC34A2, SLC34A3, SLC35A1, SLC35A2, SLC35A3, SLC35A4, SLC35A5, SLC35B1, SLC35B2, SLC35B3,
SLC35B4, SLC35C1, SLC35D1, SLC35D2, SLC35D4, SLC35E1, SLC35E2B, SLC35E3, SLC35E4, SLC35F1, SLC35F2, SLC35F3, SLC35F4, SLC35F5, SLC35F6, SLC35G1, SLC35G2, SLC35H1, SLC36A1, SLC36A3, SLC36A4, SLC37A1, SLC37A2, SLC37A3, SLC37A4,
SLC38A1, SLC38A10, SLC38A11, SLC38A12, SLC38A2, SLC38A2-AS1, SLC38A3, SLC38A4, SLC38A4-AS1, SLC38A5, SLC38A6, SLC38A7, SLC38A8, SLC38A9, SLC39A1, SLC39A10, SLC39A11, SLC39A12-AS1, SLC39A13, SLC39A13-AS1, SLC39A14, SLC39A2, SLC39A3, SLC39A4, SLC39A5,
SLC39A6, SLC39A7, SLC39A8, SLC39A9, SLC3A2, SLC40A1, SLC41A1, SLC41A2, SLC41A3, SLC41A3-AS1, SLC43A1, SLC43A2, SLC43A3, SLC44A1, SLC44A2, SLC44A3, SLC44A3-AS1, SLC44A4, SLC45A1, SLC45A2, SLC45A3, SLC45A4, SLC46A1, SLC46A2, SLC46A3,
SLC47A1, SLC47A2, SLC48A1, SLC49A3, SLC49A4, SLC4A1, SLC4A10, SLC4A11, SLC4A1AP, SLC4A1APP2, SLC4A2, SLC4A3, SLC4A4, SLC4A5, SLC4A7, SLC4A8, SLC4A8-AS1, SLC4A9, SLC50A1, SLC51A, SLC51B, SLC52A1, SLC52A2, SLC52A3, SLC5A1,
SLC5A10, SLC5A2, SLC5A3, SLC5A4-AS1, SLC5A5, SLC5A6, SLC5A7, SLC5A9, SLC60A1, SLC60A2, SLC60A2-DT, SLC60A2P1, SLC61A1, SLC66A1, SLC66A1LP, SLC66A2, SLC66A2P1, SLC66A2P2, SLC66A3, SLC67A1, SLC67A1-AS, SLC67A2, SLC68A1, SLC6A1, SLC6A1-AS1,
SLC6A11, SLC6A12, SLC6A13, SLC6A14, SLC6A15, SLC6A16, SLC6A17, SLC6A17-AS1, SLC6A18, SLC6A19, SLC6A2, SLC6A20, SLC6A3, SLC6A4, SLC6A5, SLC6A6, SLC6A8, SLC6A9, SLC71A1, SLC71A2, SLC71A3P, SLC75A1, SLC7A1, SLC7A11, SLC7A11-AS1,
SLC7A13, SLC7A14, SLC7A15P, SLC7A2, SLC7A5, SLC7A5-AS1, SLC7A5P1, SLC7A6, SLC7A6OS, SLC7A7, SLC7A8, SLC7A9, SLC8A1, SLC8A2, SLC8A3, SLC8B1, SLC9A1, SLC9A2, SLC9A3, SLC9A3-OT1, SLC9A3P2, SLC9A3P3, SLC9A4, SLC9A5, SLC9A6,
SLC9A7, SLC9A7P1, SLC9A8, SLC9A9, SLC9B1, SLC9B2, SLC9C2, SLC9D1, SLCO1A2, SLCO1B3, SLCO1B3-SLCO1B7, SLCO1C1, SLCO2A1, SLCO2B1, SLCO3A1, SLCO4A1, SLCO4A1-AS1, SLCO4C1, SLCO5A1, SLCO5A1-AS1, SLCO6A1, SLEAR, SLF1, SLF2, SLFN11,
SLFN12, SLFN12L, SLFN13, SLFN5, SLFNL1, SLFNL1-AS1, SLIRP, SLIRP-OT1, SLIRPP2, SLIT1, SLIT2, SLIT3, SLITRK1, SLITRK3, SLITRK4, SLITRK5, SLITRK6, SLK, SLMAP, SLPI, SLTM, SLU7, SLURP1, SLX4, SLX4IP,
SLX9, SMAD1, SMAD1-AS2, SMAD2, SMAD3, SMAD3-AS1, SMAD4, SMAD5, SMAD5-AS1, SMAD6, SMAD7, SMAD9, SMAGP, SMAP1, SMAP2, SMARCA1, SMARCA2, SMARCA4, SMARCA5, SMARCAD1, SMARCAD1-DT, SMARCAL1, SMARCB1, SMARCC1, SMARCC2,
SMARCD1, SMARCD2, SMARCD3, SMARCE1, SMARCE1P3, SMASR, SMBD1P, SMC1A, SMC1B, SMC2, SMC3, SMC4, SMC5, SMC6, SMCHD1, SMCO1, SMCO2, SMCO4, SMCR2, SMCR8, SMDT1, SMG1, SMG1P1, SMG1P3, SMG1P5,
SMG5, SMG6, SMG7, SMG7-AS1, SMG8, SMG9, SMIM1, SMIM10, SMIM10L1, SMIM10L2A, SMIM10L2B, SMIM11P2, SMIM12, SMIM13, SMIM14, SMIM14-DT, SMIM15, SMIM15P2, SMIM19, SMIM2-AS1, SMIM20, SMIM21, SMIM22, SMIM23, SMIM24,
SMIM26, SMIM28, SMIM29, SMIM29-AS1, SMIM3, SMIM30, SMIM31, SMIM35, SMIM36, SMIM43, SMIM47, SMIM5, SMIM7, SMIM9, SMKR1, SMLR1, SMNDC1, SMO, SMOC1, SMOC2, SMOX, SMPD1, SMPD2, SMPD3, SMPD4,
SMPD4BP, SMPD4P1, SMPDL3A, SMPDL3B, SMPX, SMR3B, SMS, SMTN, SMTNL1, SMTNL2, SMU1, SMUG1, SMUG1-AS1, SMURF1, SMURF2, SMYD1, SMYD2, SMYD3, SMYD3-AS1, SMYD4, SMYD5, SNAI1, SNAI2, SNAI3, SNAI3-AS1,
SNAP23, SNAP25, SNAP25-AS1, SNAP29, SNAP47, SNAP91, SNAPC1, SNAPC2, SNAPC3, SNAPC4, SNAPC5, SNAPC5P1, SNAPIN, SNCA, SNCAIP, SNCAIP-AS2, SNCAIP-AS3, SNCB, SNCG, SND1, SND1-IT1, SNED1, SNF8, SNHG1, SNHG10,
SNHG11, SNHG12, SNHG15, SNHG16, SNHG17, SNHG18, SNHG19, SNHG20, SNHG21, SNHG25, SNHG26, SNHG28, SNHG29, SNHG3, SNHG31, SNHG32, SNHG33, SNHG4, SNHG5, SNHG7, SNHG8, SNIP1, SNN, SNORA10, SNORA11B,
SNORA11G, SNORA12, SNORA13, SNORA14A, SNORA14B, SNORA16A, SNORA17A, SNORA17B, SNORA19, SNORA1B, SNORA20, SNORA20B, SNORA21, SNORA22, SNORA22C, SNORA24, SNORA24B, SNORA25, SNORA26, SNORA28, SNORA2C, SNORA30, SNORA32, SNORA33, SNORA35,
SNORA36A, SNORA36B, SNORA37, SNORA38, SNORA38B, SNORA3A, SNORA3B, SNORA3C, SNORA40, SNORA40C, SNORA44, SNORA46, SNORA47, SNORA48, SNORA49, SNORA50C, SNORA51, SNORA53, SNORA54, SNORA56, SNORA57, SNORA58B, SNORA59A, SNORA5A, SNORA5C,
SNORA6, SNORA60, SNORA61, SNORA62, SNORA63, SNORA63B, SNORA63C, SNORA63E, SNORA64, SNORA66, SNORA68, SNORA70, SNORA70C, SNORA70H, SNORA70I, SNORA70J, SNORA71A, SNORA71C, SNORA71D, SNORA71E, SNORA72, SNORA73, SNORA73A, SNORA73B, SNORA74,
SNORA74A, SNORA74C-1, SNORA74C-2, SNORA74D, SNORA75, SNORA78, SNORA7A, SNORA80A, SNORA80B, SNORA80D, SNORA80E, SNORA81, SNORA84, SNORA9, SNORC, SNORD10, SNORD100, SNORD101, SNORD104, SNORD105, SNORD111, SNORD113-4, SNORD113-6, SNORD114-1, SNORD114-13,
SNORD114-2, SNORD114-20, SNORD114-26, SNORD114-27, SNORD114-28, SNORD114-29, SNORD114-3, SNORD114-31, SNORD114-5, SNORD114-6, SNORD114-7, SNORD114-9, SNORD115-10, SNORD115-13, SNORD115-15, SNORD115-18, SNORD115-19, SNORD115-2, SNORD115-21, SNORD115-35, SNORD115-37, SNORD115-40, SNORD116-14, SNORD116-18, SNORD116-25,
SNORD116-3, SNORD116-4, SNORD116-6, SNORD116-7, SNORD116-8, SNORD116-9, SNORD117, SNORD118, SNORD11B, SNORD12, SNORD121A, SNORD12B, SNORD12C, SNORD13, SNORD13D, SNORD13E, SNORD13P3, SNORD14, SNORD14D, SNORD14E, SNORD15A, SNORD15B, SNORD16, SNORD17, SNORD18A,
SNORD18B, SNORD1A, SNORD1C, SNORD2, SNORD20, SNORD22, SNORD24, SNORD25, SNORD26, SNORD27, SNORD28, SNORD29, SNORD30, SNORD32A, SNORD32B, SNORD33, SNORD34, SNORD35A, SNORD35B, SNORD36A, SNORD36B, SNORD36C, SNORD37, SNORD38A, SNORD38B,
SNORD38D, SNORD3D, SNORD3G, SNORD3H, SNORD3J, SNORD3P1, SNORD41, SNORD42A, SNORD42B, SNORD43, SNORD45A, SNORD45C, SNORD46, SNORD48, SNORD49A, SNORD4A, SNORD4B, SNORD52, SNORD53B, SNORD54, SNORD55, SNORD58A, SNORD58B, SNORD59A, SNORD6,
SNORD60, SNORD61, SNORD62A, SNORD63, SNORD65, SNORD65C, SNORD66, SNORD70, SNORD70B, SNORD71, SNORD72, SNORD74B, SNORD8, SNORD82, SNORD83A, SNORD83B, SNORD84, SNORD87, SNORD88A, SNORD88B, SNORD88C, SNORD89, SNORD92, SNORD93, SNORD94,
SNORD95, SNORD97, SNORD99, SNPH, SNRK, SNRNP200, SNRNP25, SNRNP27, SNRNP35, SNRNP40, SNRNP48, SNRNP70, SNRPA, SNRPA1, SNRPA1-DT, SNRPB, SNRPB2, SNRPB2P1, SNRPBP1, SNRPC, SNRPD1, SNRPD2, SNRPD3, SNRPE, SNRPF,
SNRPF-DT, SNRPG, SNRPGP16, SNRPGP18, SNRPGP20, SNRPN, SNTA1, SNTB1, SNTB2, SNTG1, SNTG2, SNTN, SNU13, SNUPN, SNURF, SNW1, SNX1, SNX10, SNX10-AS1, SNX11, SNX12, SNX13, SNX14, SNX15, SNX16,
SNX17, SNX18, SNX18P2, SNX19, SNX2, SNX20, SNX21, SNX22, SNX24, SNX25, SNX25P1, SNX27, SNX29, SNX29P2, SNX2P1, SNX3, SNX30, SNX30-DT, SNX31, SNX32, SNX33, SNX4, SNX5, SNX6, SNX7,
SNX8, SNX9, SOAT1, SOAT2, SOBP, SOCS1, SOCS2, SOCS2-AS1, SOCS3, SOCS3-DT, SOCS4, SOCS5, SOCS5P2, SOCS5P4, SOCS5P5, SOCS6, SOCS7, SOD1, SOD1P3, SOD2, SOD3, SOHLH2, SON, SORBS1, SORBS2,
SORBS2-AS1, SORBS3, SORCS1, SORCS2, SORD, SORD2P, SORL1, SORL1-AS1, SORT1, SOS1, SOS2, SOSTDC1, SOWAHA, SOWAHC, SOWAHCP5, SOWAHD, SOX1, SOX10, SOX12, SOX13, SOX14, SOX15, SOX17, SOX18, SOX2,
SOX2-OT, SOX21, SOX21-AS1, SOX3, SOX30, SOX4, SOX5, SOX5-AS1, SOX6, SOX7, SOX7-AS1, SOX8, SOX9, SOX9-AS1, SP1, SP100, SP110, SP140, SP140L, SP2, SP3, SP4, SP5, SP6, SP7,
SP8, SP9, SPA17, SPAAR, SPACA1, SPACA3, SPACA5, SPACA6, SPACA7, SPACA7BP, SPACA9, SPAG1, SPAG11B, SPAG16, SPAG17, SPAG4, SPAG5, SPAG6, SPAG7, SPAG8, SPAG9, SPAM1, SPANXB1, SPANXN4, SPANXN5,
SPARC, SPARCL1, SPART, SPART-AS1, SPAST, SPATA1, SPATA12, SPATA13, SPATA13-AS1, SPATA16, SPATA17, SPATA17-AS1, SPATA18, SPATA2, SPATA20, SPATA21, SPATA22, SPATA24, SPATA2L, SPATA3, SPATA31F3, SPATA31G1, SPATA31J1, SPATA32, SPATA33,
SPATA4, SPATA41, SPATA45, SPATA46, SPATA6, SPATA6L, SPATA7, SPATA9, SPATC1, SPATC1L, SPATS1, SPATS2, SPATS2L, SPC24, SPC25, SPCS1, SPCS2, SPCS2P1, SPCS3, SPCS3-AS1, SPDEF, SPDL1, SPDYA, SPDYC, SPDYE16,
SPDYE4, SPECC1, SPECC1-DT, SPECC1L, SPECC1L-ADORA2A, SPEF1, SPEF2, SPEG, SPEM1, SPEN, SPESP1, SPG11, SPG21, SPHK1, SPHK2, SPI1, SPIB, SPIC, SPICE1, SPICP4, SPICP5, SPIDR, SPIN1, SPIN2A, SPIN2B,
SPIN2P1, SPIN3, SPIN4, SPINDOC, SPINK1, SPINK13, SPINK4, SPINK5, SPINK6, SPINK7, SPINT1, SPINT1-AS1, SPINT2, SPIRE1, SPIRE2, SPMAP1, SPMAP2, SPMAP2L, SPMIP1, SPMIP10, SPMIP2, SPMIP3, SPMIP3P1, SPMIP4, SPMIP6,
SPMIP8, SPN, SPNS1, SPNS2, SPNS3, SPO11, SPOCD1, SPOCK1, SPOCK2, SPOCK3, SPON1, SPON2, SPOP, SPOPL, SPOUT1, SPP1, SPPL2A, SPPL2B, SPPL3, SPR, SPRED1, SPRED2, SPRED3, SPRING1, SPRING1P3,
SPRR1B, SPRR2A, SPRR2D, SPRR2E, SPRR2G, SPRR3, SPRTN, SPRY1, SPRY2, SPRY4, SPRYD3, SPRYD4, SPRYD7, SPSB1, SPSB3, SPSB4, SPTA1, SPTAN1, SPTB, SPTBN1, SPTBN2, SPTBN4, SPTBN5, SPTLC1, SPTLC1P1,
SPTLC1P4, SPTLC2, SPTSSA, SPTSSB, SPTY2D1, SPX, SQLE, SQLE-DT, SQOR, SQSTM1, SRA1, SRBD1, SRC, SRCAP, SRCAP-AS1, SRCIN1, SRD5A1, SRD5A2, SRD5A3, SRD5A3-AS1, SREBF1, SREBF2, SREK1, SREK1IP1, SREK1IP1P2,
SRF, SRFBP1, SRGAP1, SRGAP2, SRGAP2B, SRGAP2C, SRGAP3, SRGAP3-AS3, SRGN, SRGNP1, SRI, SRI-AS1, SRL, SRM, SRMS, SRP14, SRP14-DT, SRP14P2, SRP14P4, SRP14P5, SRP19, SRP54, SRP68, SRP72, SRP72P1,
SRP72P2, SRP9, SRPK1, SRPK2, SRPK2P1, SRPK3, SRPRA, SRPRB, SRPX, SRPX2, SRR, SRRD, SRRM1, SRRM2, SRRM2-AS1, SRRM3, SRRM4, SRRM4-AS1, SRRM5, SRRT, SRSF1, SRSF10, SRSF11, SRSF2, SRSF3,
SRSF4, SRSF5, SRSF6, SRSF7, SRSF8, SRSF8CP, SRSF9, SRXN1, SS18, SS18L1, SS18L2, SSB, SSBL5P, SSBP1, SSBP2, SSBP3, SSBP3P5, SSBP4, SSC4D, SSC5D, SSH1, SSH2, SSH3, SSMEM1, SSNA1,
SSPN, SSPN-AS1, SSPOP, SSR1, SSR1P2, SSR2, SSR3, SSR4, SSR4P1, SSRP1, SSTR2, SSTR3, SSTR5, SSTR5-AS1, SSU72, SSU72-AS1, SSU72P1, SSUH2, SSX18P, SSX2IP, SSX5, ST13, ST13P12, ST13P17, ST13P19,
ST13P20, ST14, ST18, ST20, ST20-MTHFS, ST3GAL1, ST3GAL2, ST3GAL3, ST3GAL4, ST3GAL5, ST3GAL6, ST6GAL1, ST6GAL2, ST6GALNAC1, ST6GALNAC2, ST6GALNAC3, ST6GALNAC4, ST6GALNAC5, ST6GALNAC6, ST7-AS1, ST7-AS2, ST7-OT4, ST7L, ST8SIA1, ST8SIA2,
ST8SIA3, ST8SIA4, ST8SIA5, ST8SIA5-DT, ST8SIA6, ST8SIA6-AS1, STAB1, STAB2, STAC, STAC2, STAC3, STAG1, STAG1-DT, STAG2, STAG3, STAG3L3, STAG3L4, STAG3L5P, STAM, STAM-DT, STAM2, STAMBP, STAMBPL1, STAP1, STAP2,
STAR, STARD10, STARD13, STARD13-AS, STARD3, STARD3NL, STARD4, STARD4-AS1, STARD5, STARD6, STARD7, STARD8, STARD9, STAT1, STAT2, STAT3, STAT4, STAT4-AS1, STAT5A, STAT5B, STAT6, STATH, STAU1, STAU2, STAU2-AS1,
STBD1, STBD1P1, STC1, STC2, STEAP1, STEAP1B-AS1, STEAP2, STEAP2-AS1, STEAP3, STEAP4, STEEP1, STH, STIL, STIM1, STIM1-AS1, STIM2, STIM2-AS1, STIMATE, STIMATE-MUSTN1, STING1, STIP1, STK10, STK11, STK11IP, STK16,
STK17A, STK17B, STK24, STK25, STK26, STK3, STK31, STK32A, STK32B, STK32C, STK33, STK35, STK36, STK38, STK38L, STK4, STK4-DT, STK40, STKLD1, STMN1, STMN2, STMN3, STMND1, STMP1, STN1,
STOM, STOML1, STOML2, STON1, STON1-GTF2A1L, STON2, STOX1, STOX2, STPG1, STPG2, STPG4, STRA6, STRADA, STRADB, STRAP, STRBP, STRC, STRIP1, STRIP2, STRIT1, STRN, STRN3, STRN4, STS, STT3A,
STT3A-AS1, STT3B, STUB1, STUB1-DT, STUM, STX10, STX11, STX12, STX16, STX16-NPEPL1, STX17, STX18, STX18-AS1, STX18P1, STX19, STX1A, STX1B, STX2, STX3, STX4, STX5, STX5-DT, STX6, STX7, STX8,
STXBP1, STXBP2, STXBP3, STXBP4, STXBP5, STXBP5-AS1, STXBP5L, STXBP6, STYK1, STYX, STYXL1, STYXL2, SUB1, SUCLA2, SUCLA2-AS1, SUCLA2P2, SUCLG1, SUCLG2, SUCLG2-DT, SUCO, SUDS3, SUFU, SUGCT, SUGCT-AS1, SUGP1,
SUGP2, SUGT1, SUGT1-DT, SUGT1P1, SUGT1P2, SUGT1P3, SUGT1P4-STRA6LP, SUGT1P4-STRA6LP-CCDC180, SULF1, SULF2, SULT1A1, SULT1A2, SULT1B1, SULT1C4, SULT1D1P2, SULT1E1, SULT2A1, SULT2B1, SULT4A1, SULT6B1, SUMF2, SUMO1, SUMO2, SUMO2P12, SUMO2P16,
SUMO2P19, SUMO2P5, SUMO3, SUMO4, SUN1, SUN2, SUN3, SUOX, SUPT16H, SUPT16HP1, SUPT20H, SUPT20HL1, SUPT20HL2, SUPT3H, SUPT4H1, SUPT5H, SUPT6H, SUPT7L, SUPV3L1, SURF1, SURF2, SURF4, SURF6, SUSD1, SUSD2,
SUSD3, SUSD4, SUSD5, SUSD6, SUV39H1, SUV39H2, SUZ12, SV2B, SV2C, SVBP, SVEP1, SVIL, SVIL-AS1, SVIP, SVOP, SVOPL, SWAP70, SWI5, SWSAP1, SWT1, SYAP1, SYBU, SYCE1, SYCE1L, SYCE2,
SYCE3, SYCN, SYCP1, SYCP2, SYCP2L, SYCP3, SYDE1, SYDE2, SYF2, SYF2P2, SYK, SYMPK, SYN1, SYN2, SYN3, SYNC, SYNCRIP, SYNCRIPP1, SYNDIG1, SYNDIG1L, SYNE1, SYNE2, SYNE3, SYNE3-AS1, SYNE4,
SYNGAP1, SYNGR1, SYNGR2, SYNGR3, SYNGR4, SYNJ1, SYNJ2, SYNJ2BP, SYNJ2BP-COX16, SYNM, SYNPO, SYNPO2, SYNPO2L, SYNPO2L-AS1, SYNPR, SYNPR-AS1, SYNRG, SYP, SYPL1, SYPL1P2, SYPL2, SYS1, SYS1-DBNDD2, SYSRN, SYT1,
SYT10, SYT11, SYT12, SYT13, SYT14, SYT16, SYT17, SYT2, SYT3, SYT4, SYT5, SYT7, SYT8, SYT9, SYT9-AS1, SYTL1, SYTL2, SYTL3, SYTL4, SYTL5, SYVN1, SZRD1, SZT2, TAAR2, TAAR3P,
TAAR5, TAAR6, TAAR9, TAB1, TAB2, TAB2-AS1, TAB3, TAC1, TAC3, TAC4, TACC1, TACC2, TACC3, TACO1, TACR1, TACR1-AS1, TACR2, TACR3-AS1, TACSTD2, TADA1, TADA2A, TADA2B, TADA3, TAF1, TAF10,
TAF11, TAF11L12, TAF11L14, TAF12, TAF13, TAF13P2, TAF15, TAF1A, TAF1A-AS1, TAF1B, TAF1C, TAF1D, TAF2, TAF3, TAF4, TAF4B, TAF5, TAF5L, TAF5LP1, TAF6, TAF6L, TAF7, TAF8, TAF9, TAF9B,
TAFA1, TAFA2, TAFA3, TAFA4, TAFA5, TAFAZZIN, TAGAP, TAGAP-AS1, TAGLN, TAGLN2, TAGLN2P2, TAGLN3, TAL1, TAL2, TALDO1, TAMALIN, TAMM41, TANAR, TANC1, TANC2, TANGO2, TANGO6, TANK, TAOK1, TAOK2,
TAOK3, TAP1, TAP2, TAPBP, TAPBPL, TAPT1, TAPT1-AS1, TARBP1, TARBP2, TARDBP, TARDBPP2, TARID, TARM1, TARS1, TARS2, TARS3, TAS1R1, TAS1R3, TAS2R1, TAS2R15P, TAS2R19, TAS2R2, TAS2R20, TAS2R30, TAS2R38,
TAS2R39, TAS2R40, TAS2R42, TAS2R50, TAS2R62P, TAS2R63P, TAS2R8, TAS2R9, TASL, TASOR, TASOR2, TASP1, TAT, TAT-AS1, TATDN1, TATDN2, TATDN3, TAX1BP1, TAX1BP1-AS1, TAX1BP3, TBC1D1, TBC1D10A, TBC1D10B, TBC1D10C, TBC1D12,
TBC1D13, TBC1D14, TBC1D15, TBC1D16, TBC1D17, TBC1D19, TBC1D2, TBC1D20, TBC1D22A, TBC1D22A-AS1, TBC1D22B, TBC1D23, TBC1D24, TBC1D25, TBC1D26, TBC1D28, TBC1D29P, TBC1D2B, TBC1D30, TBC1D31, TBC1D32, TBC1D3JP, TBC1D3P1, TBC1D3P1-DHX40P1, TBC1D3P2,
TBC1D3P5, TBC1D4, TBC1D5, TBC1D8, TBC1D8-AS1, TBC1D8B, TBC1D9, TBC1D9-AS1, TBC1D9B, TBCA, TBCB, TBCC, TBCCD1, TBCD, TBCEL, TBCK, TBILA, TBK1, TBKBP1, TBL1X, TBL1XR1, TBL2, TBL3, TBP, TBPL1,
TBPL2, TBR1, TBX1, TBX10, TBX15, TBX18, TBX18-AS1, TBX19, TBX2, TBX20, TBX21, TBX3, TBX3-AS1, TBX4, TBX6, TBXA2R, TBXAS1, TC2N, TCAF1, TCAIM, TCAM1P, TCAP, TCEA1, TCEA2, TCEA3,
TCEAL1, TCEAL3, TCEAL4, TCEAL7, TCEAL8, TCEAL8P1, TCEAL9, TCEANC, TCEANC2, TCERG1, TCERG1L, TCF12, TCF19, TCF20, TCF21, TCF23, TCF24, TCF25, TCF3, TCF4, TCF4-AS1, TCF7, TCF7L1, TCF7L1-IT1, TCF7L2,
TCFL5, TCHH, TCHHL1, TCHP, TCIM, TCIRG1, TCL1A, TCL1B, TCN1, TCN2, TCOF1, TCP1, TCP10L, TCP10L3, TCP11, TCP11L1, TCP11L2, TCP1P2, TCP1P3, TCTA, TCTN1, TCTN2, TCTN3, TDG, TDH,
TDH-AS1, TDO2, TDP1, TDP2, TDRD1, TDRD10, TDRD12, TDRD3, TDRD5, TDRD6, TDRD6-AS1, TDRD7, TDRD9, TDRKH, TDRKH-AS1, TDRP, TEAD1, TEAD2, TEAD3, TEAD4, TEC, TECPR1, TECPR2, TECR, TECRP2,
TECTA, TECTB, TEDC1, TEDC2, TEDC2-AS1, TEF, TEFM, TEK, TEKT1, TEKT2, TEKT3, TEKT4, TEKT4P3, TEKT5, TEKTIP1, TEKTL1, TELO2, Telomerase-vert, TEMN3-AS1, TEN1, TEN1-CDK3, TENM1, TENM2, TENM3, TENM4,
TENM4-AS1, TENT2, TENT4A, TENT4B, TENT5A, TENT5B, TENT5C, TENT5C-DT, TENT5D, TEP1, TEPSIN, TERB1, TERC, TERF1, TERF2, TERLR1, TERT, TES, TESC, TESK1, TESK2, TESMIN, TESPA1, TET1, TET2,
TET3, TEX10, TEX101, TEX11, TEX12, TEX13C, TEX14, TEX14BP, TEX15, TEX19, TEX2, TEX22, TEX26, TEX26-AS1, TEX26-AS2, TEX261, TEX264, TEX28, TEX29, TEX30, TEX36-AS1, TEX38, TEX41, TEX46, TEX48,
TEX52, TEX53, TEX54, TEX55, TEX56P, TEX9, TFAM, TFAP2A, TFAP2C, TFAP2E, TFAP2E-AS1, TFAP4, TFB1M, TFB2M, TFB2MP1, TFCP2, TFCP2L1, TFDP1, TFDP2, TFDP3, TFE3, TFEB, TFEC, TFF1, TFF2,
TFF3, TFG, TFIP11, TFIP11-DT, TFPI, TFPI2, TFPT, TFR2, TFRC, TG, TGDS, TGFA, TGFB1, TGFB1I1, TGFB2, TGFB2-OT1, TGFB3, TGFBI, TGFBR1, TGFBR2, TGFBR3, TGFBR3L, TGFBRAP1, TGIF1, TGIF2,
TGIF2-RAB5IF, TGILR, TGM1, TGM2, TGM3, TGM5, TGM7, TGOLN2, TGS1, TH, TH2LCRR, THADA, THAP1, THAP10, THAP11, THAP12, THAP12P3, THAP12P8, THAP2, THAP3, THAP3P1, THAP4, THAP5, THAP6, THAP7
